Organism: Homo sapiens
Source: miEAA, NPInter mature

microRNAs (53):
hsa-miR-101-3p, hsa-miR-1208, hsa-miR-1284, hsa-miR-1306-3p, hsa-miR-1322, hsa-miR-149-3p, hsa-miR-150-3p, hsa-miR-154-3p, hsa-miR-181a-3p, hsa-miR-181b-5p, hsa-miR-181c-3p, hsa-miR-181d-5p, hsa-miR-1908-5p, hsa-miR-19a-3p, hsa-miR-19b-1-5p, hsa-miR-19b-2-5p, hsa-miR-2053, hsa-miR-2116-3p, hsa-miR-218-1-3p, hsa-miR-23a-3p, hsa-miR-23b-3p, hsa-miR-24-2-5p, hsa-miR-298, hsa-miR-299-3p, hsa-miR-29b-1-5p,
hsa-miR-29b-2-5p, hsa-miR-3144-3p, hsa-miR-3156-5p, hsa-miR-3160-3p, hsa-miR-3185, hsa-miR-376c-3p, hsa-miR-410-3p, hsa-miR-4251, hsa-miR-4259, hsa-miR-4262, hsa-miR-4272, hsa-miR-4284, hsa-miR-4303, hsa-miR-4324, hsa-miR-4329, hsa-miR-4330, hsa-miR-449b-3p, hsa-miR-452-3p, hsa-miR-455-3p, hsa-miR-517-5p, hsa-miR-543, hsa-miR-548d-3p, hsa-miR-571, hsa-miR-579-3p, hsa-miR-663a,
hsa-miR-664a-3p, hsa-miR-708-3p, hsa-miR-744-3p

microRNA set: LYRM1
